Organism: Homo sapiens
Source: Alliance of Genome Resources disease annotations
Evidence codes: IAGP association of genotype and phenotype; IEA electronic annotation

Associated genes (1):
- HPD (4-hydroxyphenylpyruvate dioxygenase): implicated, IAGP | implicated via orthology, IEA based on Hpd (Dme), Hpd (Mmu)

Disease: tyrosinemia type III
A tyrosinemia that has material basis in deficiency of 4-hydroxyphenylpyruvate dioxygenase disrupting the break down of tyrosine.
Identifier: DOID:0050727
Synonyms: 4 hydroxyphenol pyruvic acid oxidase deficiency disease; 4-hydroxyphenylpyruvate dioxygenase deficiencies; 4-hydroxyphenylpyruvate dioxygenase deficiency; 4 hydroxyphenylpyruvate dioxygenase deficiency disease; 4-hydroxyphenylpyruvic acid oxidase deficiency; hereditary tyrosinemia, type III
Parent terms: is a tyrosinemia
